# SOX30 (SRY-box transcription factor 30)

Organism: Homo sapiens
Source: RegNetwork

Targets (3):
BAMBI, NUDT3, TRAF2
